Organism: Rattus norvegicus
Source: Alliance of Genome Resources disease annotations
Evidence codes: IEA electronic annotation; IMP mutant phenotype

Associated genes (44):
- C13h1orf226 (similar to human chromosome 1 open reading frame 226): implicated via orthology, IEA based on dyc-1 (Cel)
- Cacna1c (calcium voltage-gated channel subunit alpha1 C): implicated via orthology, IEA based on egl-19 (Cel)
- Cacna1d (calcium voltage-gated channel subunit alpha1 D): implicated via orthology, IEA based on egl-19 (Cel)
- Cacna1f (calcium voltage-gated channel subunit alpha1 F): implicated via orthology, IEA based on egl-19 (Cel)
- Cacna1s (calcium voltage-gated channel subunit alpha1 S): implicated via orthology, IEA based on egl-19 (Cel)
- Capn1 (calpain 1): implicated via orthology, IEA based on clp-1 (Cel)
- Capn11 (calpain 11): implicated via orthology, IEA based on clp-1 (Cel)
- Capn12 (calpain 12): implicated via orthology, IEA based on clp-1 (Cel)
- Capn13 (calpain 13): implicated via orthology, IEA based on clp-1 (Cel)
- Capn2 (calpain 2): implicated via orthology, IEA based on clp-1 (Cel)
- Capn3 (calpain 3): implicated via orthology, IEA based on clp-1 (Cel)
- Capn8 (calpain 8): implicated via orthology, IEA based on clp-1 (Cel)
- Capn9 (calpain 9): implicated via orthology, IEA based on clp-1 (Cel)
- Ctnnal1 (catenin alpha-like 1): implicated via orthology, IEA based on ctn-1 (Cel)
- Ctss (cathepsin S): implicated via orthology, IEA based on Ctss (Mmu)
- Dag1 (dystroglycan 1): marker via orthology, IEA based on DAG1 (Hsa)
- Dmd (dystrophin): implicated, IMP (Dmd<em1Kykn>) PMID:25005781; IMP PMID:25310701; IMP PMID:25005781; 1 more | marker via orthology, IEA based on DMD (Hsa) | implicated via orthology, IEA based on DMD (Hsa), Dmd (Mmu), Dys (Dme), dys-1 (Cel)
- Drp2 (dystrophin related protein 2): implicated via orthology, IEA based on dys-1 (Cel)
- Dtna (dystrobrevin, alpha): implicated via orthology, IEA based on dyb-1 (Cel)
- Dtnb (dystrobrevin, beta): implicated via orthology, IEA based on dyb-1 (Cel)
- Eml1 (EMAP like 1): implicated via orthology, IEA based on elp-1 (Cel)
- Eml2 (EMAP like 2): implicated via orthology, IEA based on elp-1 (Cel)
- Eml3 (EMAP like 3): implicated via orthology, IEA based on elp-1 (Cel)
- Eml4 (EMAP like 4): implicated via orthology, IEA based on elp-1 (Cel)
- Eml5 (EMAP like 5): implicated via orthology, IEA based on elp-1 (Cel)
- Itga7 (integrin subunit alpha 7): implicated via orthology, IEA based on ITGA7 (Hsa)
- Kcnma1 (potassium calcium-activated channel subfamily M alpha 1): implicated via orthology, IEA based on slo-1 (Cel)
- Kcnu1 (potassium calcium-activated channel subfamily U member 1): implicated via orthology, IEA based on slo-1 (Cel)
- Myf5 (myogenic factor 5): implicated via orthology, IEA based on hlh-1 (Cel)
- Myf6 (myogenic factor 6): implicated via orthology, IEA based on hlh-1 (Cel)
- Myod1 (myogenic differentiation 1): implicated via orthology, IEA based on hlh-1 (Cel)
- Myog (myogenin): implicated via orthology, IEA based on hlh-1 (Cel)
- Nos1 (nitric oxide synthase 1): marker via orthology, IEA based on NOS1 (Hsa)
- Nos1ap (nitric oxide synthase 1 adaptor protein): implicated via orthology, IEA based on dyc-1 (Cel)
- Pla2g6 (phospholipase A2 group VI): marker via orthology, IEA based on PLA2G6 (Hsa)
- Slc6a5 (solute carrier family 6 member 5): implicated via orthology, IEA based on snf-6 (Cel)
- Snta1 (syntrophin, alpha 1): implicated via orthology, IEA based on stn-1 (Cel)
- Sntb1 (syntrophin, beta 1): implicated via orthology, IEA based on stn-1 (Cel)
- Sntb2 (syntrophin, beta 2): implicated via orthology, IEA based on stn-1 (Cel)
- Sntg1 (syntrophin, gamma 1): implicated via orthology, IEA based on stn-2 (Cel)
- Sntg2 (syntrophin, gamma 2): implicated via orthology, IEA based on stn-2 (Cel)
- Stub1 (STIP1 homology and U-box containing protein 1): implicated via orthology, IEA based on chn-1 (Cel)
- Timp2 (TIMP metallopeptidase inhibitor 2): marker via orthology, IEA based on TIMP2 (Hsa)
- Utrn (utrophin): implicated via orthology, IEA based on Dys (Dme), dys-1 (Cel)

Disease: Duchenne muscular dystrophy
A muscular dystrophy that has material basis in X-linked mutations in the DMD gene found on the X chromosome. It is characterized by rapidly progressing muscle weakness and muscle atrophy initially involving the lower extremities and eventually affecting the whole body. It affects males whereas females can be carriers. The symptoms start before the age of six and may appear at infancy.
Identifier: DOID:11723
Synonyms: childhood pseudohypertrophic muscular dystrophy; DMD; Duchenne and Becker muscular dystrophy; Duchenne-Becker muscular dystrophy; Duchenne type progressive muscular dystrophy; DYSTROPHINOPATHIES
Parent terms: is a X-linked recessive disease; is a muscular dystrophy
